# mandibular process

Organism: Mus musculus
Source: Alliance of Genome Resources curated wild-type expression
Aspect: anatomical structure
Further genes annotated only to more specific terms: 608

Genes expressed here (210):
- Fat1: (TS20, RNA in situ) PMID:10741417
- Pantr1: (TS19, RNA in situ) PMID:20016822
- Fgf8: (TS19, RNA in situ) PMID:9753686; (TS19, RT-PCR) PMID:42082091
- Gsc: (TS19, immunohistochemistry) PMID:24290375
- Cdca4: (TS19, RNA in situ) PMID:16546331
- Gli1: (TS20, RNA in situ) PMID:9655803; (TS20, RNA in situ) PMID:22178118; 2 more
- Zfp618: (TS20, RT-PCR) PMID:34722506
- Otud6b: (TS20, knock-in reporter) PMID:28343629
- Pax9: (TS19, RNA in situ) PMID:16960803
- Chmp7: (TS19, RNA in situ) PMID:37573008
- Sox9: (TS19, RNA in situ) PMID:32991838; (TS19, RNA in situ) PMID:9876178
- Tbx1: (TS20, RNA in situ) PMID:12915323
- Galnt5: (TS20, RNA in situ) PMID:11159923
- Prox1: (TS20, immunohistochemistry) PMID:29877568
- Rpl21: (TS20, RNA in situ) PMID:20043235
- Dlx2: (TS19, RNA in situ) PMID:9753686
- Crabp2: (TS20, RNA in situ) PMID:1333403
- Hand2os1: (TS19, RNA in situ) PMID:20016822
- Axin2: (TS19, knock-in reporter) PMID:19653310
- Prrx1: (TS19, RNA in situ) PMID:9876178; (TS20, RNA in situ) PMID:9876178; 2 more
- Ntf3: (TS19, knock-in reporter) PMID:8922422
- Osr1: (TS19, RNA in situ) PMID:11520675
- Kif11: (TS19, knock-in reporter) PMID:18474226
- Dact2: (TS19, RNA in situ) PMID:20170752
- Dbn1: (TS20, knock-in reporter) PMID:24194600
- Slain2: (TS20, RT-PCR) PMID:33013468
- Gli3 (GLI-Kruppel family member GLI3): (TS19, RNA in situ) PMID:9655803; (TS20, RNA in situ) PMID:22178118; 1 more
- Wnt5a: (TS19, RNA in situ) PMID:21879290; (TS20, RNA in situ) PMID:21879290
- Pdcd6ip: (TS19, RNA in situ) PMID:37573008
- Ifrd2: (TS20, RNA in situ) PMID:9722946
- Dag1: (TS20, RNA in situ) PMID:8589441
- Opcml: (TS20, RNA in situ) PMID:39349721
- Gli2: (TS20, RNA in situ) PMID:9655803; (TS20, RNA in situ) PMID:22178118; 1 more
- Daam2: (TS20, RNA in situ) PMID:15533824
- Eda: (TS19, RNA in situ) PMID:11203701
- Tcf7: (TS19, RNA in situ) PMID:19303461
- Hdac3: (TS19, RNA in situ) PMID:20979029
- Lin28b: (TS19, immunohistochemistry) PMID:28683410
- Scarb1: (TS20, RT-PCR) PMID:33013468
- Reln: (TS20, RNA in situ) PMID:11472853
- Col15a1: (TS20, immunohistochemistry) PMID:11827796
- Wnt4: (TS19, RNA in situ) PMID:18364260
- Foxj3: (TS19, RNA in situ) PMID:15366017
- Lin28a: (TS19, immunohistochemistry) PMID:28683410
- Ifrd1: (TS20, RNA in situ) PMID:9722946
- Myo1b: (TS20, RT-PCR) PMID:33013468
- Inhba: (TS20, RNA in situ) PMID:7821227
- Utrn: (TS20, RNA in situ) PMID:8589441
- Epha3: (TS19, RNA in situ) PMID:25073978
- Negr1: (TS20, RNA in situ) PMID:39349721
- Shox2: (TS20, RNA in situ) PMID:9466998; (TS19, RT-PCR) PMID:39389973
- Myod1: (TS19, immunohistochemistry) PMID:10794165
- Cdon: (TS19, RNA in situ) PMID:10974670
- Ybx1: (TS19, RNA in situ) PMID:16954378
- Traf2: (TS20, RNA in situ) PMID:12711536
- Ybx3: (TS19, RNA in situ) PMID:16954378; (TS20, immunohistochemistry) PMID:16954378
- Foxn2: (TS19, RNA in situ) PMID:12351180
- Crispld1: (TS19, RNA in situ) PMID:29122676
- Zbtb16 (zinc finger and BTB domain containing 16): (TS20, RNA in situ) PMID:7623123
- Lpar4: (TS20, RNA in situ) PMID:18924241
- Smo: (TS20, RNA in situ) PMID:21859383; (TS20, RNA in situ) PMID:9655803; 6 more
- Sema3a: (TS20, knock-in reporter) PMID:9331345; (TS19, RNA in situ) PMID:11231073
- Vps26b: (TS19, RNA in situ) PMID:16190980
- Vegfa: (TS19, RNA in situ) PMID:30793310
- Itm2a: (TS20, RNA in situ) PMID:25079563
- Uchl1: (TS19, immunohistochemistry) PMID:12216988
- Zfp503 (zinc finger protein 503): (TS19, RNA in situ) PMID:18351672
- Cyp26c1: (TS20, RNA in situ) PMID:12915310
- Cxcl14: (TS20, RT-PCR) PMID:34722506; (TS19, RNA in situ) PMID:35831953
- Ihh: (TS20, RT-PCR) PMID:8937649
- Aldh1a3: (TS19, RNA in situ) PMID:11044606
- Med15: (TS19, RNA in situ) PMID:11414760
- Tcf7l2: (TS19, RNA in situ) PMID:19303461
- Osr2: (TS19, RNA in situ) PMID:11520675
- Pcdhga12: (TS20, RNA in situ) PMID:11472853
- Flt4: (TS20, immunohistochemistry) PMID:29877568
- Pitx2: (TS19, RNA in situ) PMID:35831953
- Bmp2: (TS20, RNA in situ) PMID:7577436
- Cyp26b1: (TS19, RNA in situ) PMID:11520679
- Trp63: (TS20, RNA in situ) PMID:21042780
- Grhl2: (TS19, RNA in situ) PMID:31782997; (TS19, RT-PCR) PMID:31782997
- Bcl11a: (TS20, knock-in reporter) PMID:27453576
- Kif2c: (TS20, knock-in reporter) PMID:24194600
- Rps6ka3: (TS19, RNA in situ) PMID:12711546
- Hgs: (TS19, RNA in situ) PMID:37573008
- Satb2: (TS19, RNA in situ) PMID:16960803; (TS20, RNA in situ) PMID:16960803
- Sufu: (TS20, RNA in situ) PMID:10920228
- Irx1: (TS19, RNA in situ) PMID:35831953; (TS20, RNA in situ) PMID:35831953
- Tmem119: (TS20, RNA in situ) PMID:20025746
- Gfra2: (TS20, RT-PCR) PMID:34722506
- Kdr: (TS19, RNA in situ) PMID:30793310
- Tlx1: (TS20, RNA in situ) PMID:7908826
- Tgif2: (TS20, RNA in situ) PMID:15749073
- Traf6 (TNF receptor-associated factor 6): (TS20, RNA in situ) PMID:12711536
- Smad2: (TS20, immunohistochemistry) PMID:12799085
- Crabp1 (cellular retinoic acid binding protein I): (TS20, RNA in situ) PMID:1333403; (TS20, RNA in situ) PMID:1966045
- Prss23: (TS20, RNA in situ) PMID:35831953
- Traf3: (TS20, RNA in situ) PMID:12711536
- Dnm3os: (TS20, RNA in situ) PMID:15885504; (TS19, RNA in situ) PMID:15885504
- Nkx2-3: (TS20, RNA in situ) PMID:9142493
- Rtl3: (TS19, RNA in situ) PMID:35831953
- Tmem26: (TS20, RNA in situ) PMID:21980401; (TS19, RNA in situ) PMID:21980401
- Rnf10: (TS20, knock-in reporter) PMID:24194600
- Hey2: (TS19, RNA in situ) PMID:10415358
- S1pr2: (TS20, RNA in situ) PMID:18924241
- Eya4: (TS19, RNA in situ) PMID:29122676
- Cdh2: (TS20, RT-PCR) PMID:34722506
- Ctnnb1: (TS19, RNA in situ) PMID:19303461
- Rxfp1 (relaxin/insulin-like family peptide receptor 1): (TS19, RNA in situ) PMID:35831953
- Egfr: (TS20, RT-PCR) PMID:8076525
- Fscn1: (TS20, RNA in situ) PMID:15465486
- Ptch2: (TS20, RNA in situ) PMID:34979374
- Wnt3: (TS20, RNA in situ) PMID:2001840
- Lrba: (TS19, RNA in situ) PMID:20016822
- Tgif1: (TS20, RNA in situ) PMID:8901052
- Dmrt2: (TS19, RNA in situ) PMID:35831953
- Smoc2: (TS20, RNA in situ) PMID:22152679
- Dab1: (TS20, RNA in situ) PMID:11472853
- Fgfr2: (TS20, RNA in situ) PMID:1667382; (TS19, RT-PCR) PMID:42082091; 1 more
- Tfap2c: (TS19, RNA in situ) PMID:8808408
- Plec: (TS19, RNA in situ) PMID:38928066
- Dkk1: (TS20, RNA in situ) PMID:25545010
- Shh: (TS20, RNA in situ) PMID:9152005; (TS20, RNA in situ) PMID:18572160; 3 more
- Ptch1: (TS20, RNA in situ) PMID:9655803; (TS20, RNA in situ) PMID:9152005; 1 more
- Qrich1 (glutamine-rich 1): (TS20, RNA in situ) PMID:30281152
- Sp6: (TS20, RNA in situ) PMID:14551215
- Chmp6: (TS19, RNA in situ) PMID:37573008
- Msx2 (msh homeobox 2): (TS19, RNA in situ) PMID:9207129; (TS20, RNA in situ) PMID:1358591; 1 more
- Vps36: (TS19, RNA in situ) PMID:37573008
- Sema3c: (TS19, RNA in situ) PMID:11231073
- Ntmt1: (TS20, RNA in situ) PMID:39349721
- Prrx2: (TS19, RNA in situ) PMID:9876178; (TS20, knock-in reporter) PMID:9729491; 1 more
- Timp3: (TS20, RNA in situ) PMID:35831953
- Gpr50 (G-protein-coupled receptor 50): (TS19, RNA in situ) PMID:20016822
- Rbp1: (TS20, RNA in situ) PMID:1966045
- Tbx3: (TS20, RNA in situ) PMID:8853987
- Hdac2: (TS19, RNA in situ) PMID:20979029
- Gtf2i: (TS20, RNA in situ) PMID:17823943
- Alx1: (TS19, RNA in situ) PMID:29122676
- Phactr4 (phosphatase and actin regulator 4): (TS20, RT-PCR) PMID:33013468
- Rab34: (TS20, knock-in reporter) PMID:38852507
- Epha4: (TS19, RNA in situ) PMID:25073978
- Il11ra2: (TS20, RNA in situ) PMID:1283314
- Numa1: (TS20, RT-PCR) PMID:33013468
- Tfap2b: (TS19, RNA in situ) PMID:29122676
- Dlx1: (TS19, RNA in situ) PMID:9753686; (TS19, RNA in situ) PMID:12434331
- Nrp1: (TS19, RNA in situ) PMID:11231073
- Vps37a: (TS19, RNA in situ) PMID:37573008
- Fgfr1: (TS20, RNA in situ) PMID:1321062; (TS20, RNA in situ) PMID:1667382; 1 more
- Sema3f: (TS20, RNA in situ) PMID:11231073
- Bmp4: (TS20, RNA in situ) PMID:7577436; (TS19, RNA in situ) PMID:10633853
- Fgfr3: (TS19, RT-PCR) PMID:42082091
- Chmp2a: (TS19, RNA in situ) PMID:37573008
- Col1a2: (TS20, RNA in situ) PMID:8785585
- Nxn: (TS20, knock-in reporter) PMID:24194600
- Tnfrsf19: (TS20, RNA in situ) PMID:14699584
- Nhs: (TS19, knock-in reporter) PMID:14564667; (TS20, knock-in reporter) PMID:14564667
- Gtf2ird1: (TS19, immunohistochemistry) PMID:12971990; (TS20, immunohistochemistry) PMID:12971990
- Enpp2: (TS20, RNA in situ) PMID:10473125
- Dkk3: (TS20, RNA in situ) PMID:15759274
- Ahr (aryl-hydrocarbon receptor): (TS20, immunohistochemistry) PMID:8589437; (TS20, RNA in situ) PMID:8589437
- Egf: (TS20, RT-PCR) PMID:8076525
- Lrp4: (TS20, knock-in reporter) PMID:28694256; (TS20, RNA in situ) PMID:28694256
- Sod1: (TS19, RNA in situ) PMID:17786570
- Slc19a1: (TS19, RNA in situ) PMID:12887734
- Crim1: (TS19, RNA in situ) PMID:10642437
- Vgll3 (vestigial like family member 3): (TS20, RNA in situ) PMID:19118645
- Dpp6: (TS19, RT-PCR) PMID:20817268; (TS20, RNA in situ) PMID:20817268; 2 more
- Alx3: (TS20, RNA in situ) PMID:9676189; (TS19, RNA in situ) PMID:37524195
- Dctn2: (TS20, knock-in reporter) PMID:24194600
- Vps4a: (TS19, RNA in situ) PMID:37573008
- Rsrc1: (TS19, RT-PCR) PMID:39389973
- Msx1: (TS20, RNA in situ) PMID:23055979; (TS19, RNA in situ) PMID:8622765; 2 more
- Trps1 (transcriptional repressor GATA binding 1): (TS19, RNA in situ) PMID:22427063; (TS20, RNA in situ) PMID:14516672
- Acvr1b: (TS20, RNA in situ) PMID:7577669
- Col2a1: (TS20, immunohistochemistry) PMID:1879364
- Wnt3a: (TS20, RNA in situ) PMID:2001840
- Tgfbr2: (TS20, RNA in situ) PMID:8541216; (TS20, RT-PCR) PMID:10446266
- Gpr137: (TS20, RT-PCR) PMID:33013468
- Ist1: (TS19, RNA in situ) PMID:37573008
- Sorbs1: (TS20, RT-PCR) PMID:33013468
- Vps25: (TS19, RNA in situ) PMID:37573008
- Dscam: (TS19, RNA in situ) PMID:9426258
- Fzd1: (TS19, RNA in situ) PMID:18364260
- Tmsb4x: (TS19, RNA in situ) PMID:8634336
- Tcf7l1: (TS19, RNA in situ) PMID:19303461
- Pitx1: (TS19, RNA in situ) PMID:8755540; (TS19, RNA in situ) PMID:9186059
- Scube3: (TS19, RNA in situ) PMID:17258941
- Septin5: (TS20, knock-in reporter) PMID:24194600
- Trp53inp2: (TS19, RNA in situ) PMID:17238154
- Gnrhr: (TS19, RT-PCR) PMID:17948256; (TS20, RT-PCR) PMID:17948256
- Ntrk2: (TS20, RNA in situ) PMID:35831953
- Lef1: (TS20, RNA in situ) PMID:18572160; (TS20, RNA in situ) PMID:25545010; 3 more
- Pclaf: (TS19, RNA in situ) PMID:16815099
- Klk4 (kallikrein related-peptidase 4 (prostase, enamel matrix, prostate)): (TS20, RT-PCR) PMID:34722506
- Lpar1: (TS19, RNA in situ) PMID:20458606
- Col1a1: (TS20, RNA in situ) PMID:8785585
- Aspn: (TS20, RNA in situ) PMID:11152695
- Sgpl1: (TS20, immunohistochemistry) PMID:23041657
- Cd44: (TS20, RNA in situ) PMID:33013468
- Chmp4b: (TS19, RNA in situ) PMID:37573008
- Barx1: (TS19, RNA in situ) PMID:7669690; (TS20, RNA in situ) PMID:7669690
- Dmd: (TS20, RNA in situ) PMID:8589441
- Hic1: (TS20, knock-in reporter) PMID:21309068
- Hand1: (TS20, knock-in reporter) PMID:20882677; (TS20, RNA in situ) PMID:7649392
- Rgs5: (TS19, RNA in situ) PMID:20016822
- Pcna (proliferating cell nuclear antigen): (TS19, immunohistochemistry) PMID:11532916
- Mdk: (TS19, immunohistochemistry) PMID:7698992; (TS19, RNA in situ) PMID:7698992
- Rarb: (TS20, RNA in situ) PMID:1966045
- Tbx15: (TS20, RNA in situ) PMID:9693034

Identifier: EMAPA:17355
Parent terms: is a facial prominence; part of oral region
Child terms with annotated genes: mandible primordium (138); mandibular process mesenchyme (103); Meckel's cartilage (484); mandibular process ectoderm (12); mandibular process epithelium (44)
